# Ganglioside GD1b (d18:1/22:1(13Z))

Organism: Homo sapiens
Source: Harmonizome dataset HMDB Metabolites of Enzymes
Set type: metabolite
Association: protein-metabolite associations by manual literature curation
Measurement: association by literature curation

Genes (39):
CD1D CD1A PIGH NPC2 PIGZ PIGY PIGU PIGQ GM2A GLTP PIGK LBP PIGS GBGT1 PIGG PIGF PIGC CPTP GLTPD2 PIGL B3GALT5 PIGM PIGW B3GNT5 PIGB
CD1B CD1C PLEKHA8P1 GPAA1 PIGN PLEKHA8 PIGO GBA2 PIGA CD1E PIGX PIGV PIGP PIGT

Link: http://www.hmdb.ca/metabolites/HMDB11830
